# NONMMUG029412

Organism: Mus musculus
Source: miEAA, NPInter mature

microRNAs (7):
mmu-miR-7239-3p mmu-miR-137-3p mmu-miR-1197-3p mmu-miR-411-3p mmu-miR-330-5p mmu-miR-1251-5p mmu-miR-760-3p
